# response to alkaline pH

Organism: Canis lupus familiaris
Source: Gene Ontology annotations
Aspect: biological process
Evidence codes: IEA electronic annotation

Any process that results in a change in state or activity of a cell or an organism (in terms of movement, secretion, enzyme production, gene expression, etc.) as a result of a pH stimulus with pH > 7. pH is a measure of the acidity or basicity of an aqueous solution.

Genes annotated directly (1):
- ACER1 (alkaline ceramidase 1): involved in, IEA

Further genes annotated to more specific terms (1):
- INSRR (insulin receptor related receptor)

Identifier: GO:0010446
Synonyms: response to basic pH
Parent terms: is a response to pH
Child terms with annotated genes: cellular response to alkaline pH (1)
